Organism: Arabidopsis thaliana
Source: Gene Ontology annotations
Aspect: biological process
Evidence codes: IDA direct assay

Genes annotated directly (2):
- PCAP1 (plasma-membrane associated cation-binding protein 1): acts upstream of or within, IDA PMID:22209764
- MAP18 (microtubule-associated protein 18): acts upstream of or within, IDA PMID:17337629

GO term: negative regulation of microtubule polymerization
Any process that stops, prevents, or reduces the frequency, rate or extent of microtubule polymerization.
Identifier: GO:0031115
Synonyms: down regulation of microtubule polymerization; down-regulation of microtubule polymerization; downregulation of microtubule polymerization
Parent terms: is a negative regulation of microtubule polymerization or depolymerization; is a regulation of microtubule polymerization; is a negative regulation of protein polymerization; is a negative regulation of supramolecular fiber organization
Regulates: negatively regulates microtubule polymerization
